dUMP biosynthetic process
Aspergillus nidulans FGSC A4, Gene Ontology annotations

The chemical reactions and pathways resulting in the formation of dUMP, deoxyuridine monophosphate (2'-deoxyuridine 5'-phosphate).

Identifier: GO:0006226
Synonyms: dUMP anabolism; dUMP biosynthesis; dUMP formation; dUMP synthesis
Parent terms: is a pyrimidine deoxyribonucleoside monophosphate biosynthetic process; is a pyrimidine deoxyribonucleotide biosynthetic process; is a dUMP metabolic process
Aspect: biological process
Evidence codes: IBA biological aspect of ancestor; IEA electronic annotation

Genes annotated directly (1):
- ANIA_00271 (bifunctional dITP/dUTP diphosphatase): involved in, IBA; IEA
